Disease: RASopathy
Species: Xenopus tropicalis
Database: Alliance of Genome Resources disease annotations
Description: A syndrome that has material basis in mutations in genes that alter the Ras subfamily and mitogen-activated protein kinases that control signal transduction.
Identifier: DOID:0080690
Synonyms: RAS/mitogen-activated protein kinase syndrome; RASopathies
Parent terms: is a syndrome
Child terms with annotated genes: Costello syndrome (3); cardiofaciocutaneous syndrome (3); Watson syndrome (1); Legius syndrome (1); Noonan syndrome-like disorder with loose anagen hair (2); neurofibromatosis-Noonan syndrome (1); Noonan syndrome with multiple lentigines (4); schwannomatosis (6); Noonan syndrome (30); neurofibromatosis (11)
Evidence codes: IEA electronic annotation

Associated genes (11):
- hras (HRas proto-oncogene, GTPase): implicated via orthology, IEA based on let-60 (Cel)
- kras (KRAS proto-oncogene, GTPase): implicated via orthology, IEA based on let-60 (Cel)
- krasl (KRAS proto-oncogene, GTPase like): implicated via orthology, IEA based on let-60 (Cel)
- map2k1 (mitogen-activated protein kinase kinase 1): implicated via orthology, IEA based on Dsor1 (Dme)
- mapk1 (mitogen-activated protein kinase 1): implicated via orthology, IEA based on MAPK1 (Hsa)
- nras (neuroblastoma RAS viral (v-ras) oncogene homolog): implicated via orthology, IEA based on let-60 (Cel)
- rit1 (Ras-like without CAAX 1): implicated via orthology, IEA based on RIT1 (Hsa)
- rras (RAS related): implicated via orthology, IEA based on ras-1 (Cel)
- rras2 (RAS related 2): implicated via orthology, IEA based on ras-1 (Cel)
- rreb1 (ras responsive element binding protein 1): implicated via orthology, IEA based on Rreb1 (Mmu)
- shoc2 (SHOC2 leucine-rich repeat scaffold protein): implicated via orthology, IEA based on shoc2 (Dre)

Further genes annotated to more specific terms (32):
- raf1 (Raf-1 proto-oncogene, serine/threonine kinase)
- spred1 (sprouty related, EVH1 domain containing 1)
- spred2 (sprouty related, EVH1 domain containing 2)
- ptpn6 (protein tyrosine phosphatase non-receptor type 6)
- LOC100486059 (uncharacterized LOC100486059)
- serpine1 (serpin peptidase inhibitor, clade E (nexin, plasminogen activator inhibitor type 1), member 1)
- nme2 (NME/NM23 nucleoside diphosphate kinase 2)
- sos2 (SOS Ras/Rho guanine nucleotide exchange factor 2)
- vegfa (vascular endothelial growth factor A)
- vegfb (vascular endothelial growth factor B)
- LOC116412036 (protein prune homolog 2-like)
- ptpn11 (protein tyrosine phosphatase, non-receptor type 11)
- sos1 (SOS Ras/Rac guanine nucleotide exchange factor 1)
- cbl (Cbl proto-oncogene, E3 ubiquitin protein ligase)
- nf1 (neurofibromin 1)
- igf1 (insulin like growth factor 1)
- mras (muscle RAS oncogene homolog)
- ppp1cb (protein phosphatase 1, catalytic subunit, beta isozyme)
- smarcb1 (SWI/SNF related BAF chromatin remodeling complex subunit B1)
- igfals (insulin like growth factor binding protein acid labile subunit)
- nf2 (NF2, moesin-ezrin-radixin like (MERLIN) tumor suppressor)
- ptpn11b (protein tyrosine phosphatase, non-receptor type 11, b)
- braf (B-Raf proto-oncogene, serine/threonine kinase)
- plat (plasminogen activator, tissue)
- coq6 (coenzyme Q6 monooxygenase)
- plg (plasminogen)
- apaf1 (apoptotic peptidase activating factor 1)
- rasa2 (RAS p21 protein activator 2)
- prune1 (prune exopolyphosphatase 1)
- lztr1 (leucine zipper like post translational regulator 1)
- bglap (bone gamma-carboxyglutamate protein)
- klkb1 (kallikrein B1)
